NELFA (negative elongation factor complex member A) (part 2 of 5)
Homo sapiens, GTRD 20.06

Method: at least one ChIP-seq meta-cluster of the factor in the promoter, -1000 to +100 bp from the transcription start site

Bound genes, continued:
AC001226.1, ARL16, LCP1, DHX29, SLC25A45, SP8, AC011466.1, AGK, THAP4, ZNF280C, CEMIP2, POLH, GLT8D1, ZMYND8, RBM12B-DT, HOXB7, ABCC4, CEP44, ENSG00000279689, PLLP, SRM, UBE2H, NADK, ITGAV, S100PBP,
KLHL42, SLC7A11, CENPT, TDP2, RBBP4, NSA2, KPNB1, NBR2, ENSG00000268790, GTF3C5, ARHGEF19, ENSG00000279865, ENSG00000228144, LINC01278, C11orf65, LINC02281, CPVL, HRH1, NUDT7, HECTD4, CD164, TRAPPC9, METTL22, ATG4C, ENSG00000279879,
AP1AR, AC084082.1, IPO9, MPP3, DLC1, TSPAN4, FHOD1, TMLHE, ACOX1, ZNF543, TDRP, NCLN, ENSG00000228624, CTSH, ABHD10, SKAP2, HSPA6, PHF11, CEP78, F12, SKA3, POLR2K, HMGCR, H2AC6, ESYT1,
VANGL2, LINC01569, TMEM209, DNPEP-AS1, NIPAL3, PACSIN3, WASHC3, LINC-PINT, ENSG00000234494, SELENOS, PRELID2, MANSC1, HAUS1, CBFB, PAFAH1B1, PGAP1, ZBTB17, KMT2B, DLEU2, SFTA2, Z98884.1, CSTF3, STK38L, UCHL5, TOR2A,
TMEM192, ENSG00000253582, IPO8, XPO7, PIGH, GTF3C2, C5orf34, BRPF3, RGCC, ID3, FAM222B, SPTLC2, MTHFD1L, TUSC3, MIF, MLX, SEMA3G, CAMSAP1, PAXBP1, ALAS1, LOC105371200, GTF3A, TRIM62, KLHL8, BAG1,
HSP90AA1, BRF2, LOC101928965, EMC8, ENSG00000280440, SAMD12, DDX42, CDC25A, G2E3-AS1, LAGE3, BRIX1, APC, GYPC, ARCN1, ENSG00000245322, PIGM, SEC23B, PICK1, LRRC27, AP5M1, PLK2, PRECSIT, SAMD15, EVC2, DEMA1,
DR1, ABCB6, FZD8, ACSS2, MTHFD1, ADAMTS3, ENSG00000258704, BARD1, NOP9, ENSG00000278013, S100A1, MAP3K11, SP7, PSMD4, LINC00471, AP5S1, TPK1, FASTKD1, TMEM167B, DCAF12, RSBN1, SMPD1, WASF1, ENSG00000203321, ZNF319,
AC012615.1, ZNF443, IFT25, AC073842.2, PLEKHF1, LINC01315, LETM1, PMS2P3, CIB1, AL691403.2, ENSG00000256500, CCNO, PIR, CDKN2B-AS1, GNPTG, NME2, LLGL1, CSNK1G2, ZNF573, RALGAPB, UHRF2, SIRT2, ALG10, JMJD7-PLA2G4B, ZMPSTE24,
RAB14, PDPK1, TOM1, SP140L, PHF21A, HMGN5, GALK1, ATP13A2, BIN1, TAF5L, TRMT2B, VMA22, SIX5, AC243571.2, TAB1, PRORSD1P, AIFM2, PRDX6, UBL7, RHOBTB1, IFT52, PLK4, ZNF37A, SRSF10, PITHD1,
CNN2, ATF6, ZC3HAV1L, CYB561A3, AP006621.1, BMP6, ENSG00000274259, HSPA1A, MAGOHB, AL110292.1, ENSG00000236519, TBC1D19, HINFP, TUBGCP3, UBE2V1, ENSG00000260806, ETV6, RNU5A-8P, TMEM168, AC113189.1, ENSG00000236269, SLC19A1, DGKZ, SYNGAP1, PHF23,
DHPS, BUD31, ARL6, TMEM126B, DUSP23, SPIN1, MRPL20-AS1, ENSG00000188223, YIF1A, PITPNB, AUH, PTOV1-AS1, TUBGCP2, AC004895.1, ASPHD1, LRP4-AS1, HTATIP2, PUS3, ENSG00000225506, TMEM205, PDCD4, CHD1, TSEN2, ENSG00000254699, ZSCAN32,
ENSG00000231160, MAN2A2, ZNF641, ZBED5-AS1, BAG6, HEXIM1, ZNF446, NPTXR, SMAP1, ENSG00000256966, ENSG00000280186, ZBED4, PLEKHA8P1, RPL37A, GSK3B, TBC1D12, MIR3912, MKLN1, MAPK12, LCMT2, POGLUT2, GTF2H5, YIF1B, WDR31, BBS7-DT,
SEMA7A, ZSWIM1, RNF123, RBSN, BLTP3A, NUDT13, SMARCD2, INIP, CUL4B, AATF, CD40, UBE2Q1, SCHLAP1, HNRNPC, KIAA0040, ATF6B, NSUN6, ENSG00000282988, NECTIN2, SYP, HPS3, LAMTOR5-AS1, MT1E, PRDX1, FKBP7,
ZNF56P, RAD9B, PPP3R1, CREBL2, MRPL55, AC010913.1, AC024575.1, SUFU, MEIS1, RBCK1, ENSG00000266824, PTCD1, ZNF341-AS1, CDR2L, FTH1, DICER1-AS1, PRCP, TMED4, ENSG00000237947, SNHG20, SLC8B1, DHX9, TRIB3, ZNF763, GNPDA2,
TRAPPC10, ENSG00000215158, GINS4, LINC00624, TRPA1, OSTC, AL355075.4, TBC1D14, RPL29, CABLES2, RAMAC, SNHG29, CTNND1, RND2, ENSG00000227492, PTGES2-DT, METTL25B, ENSG00000272145, DOCK8, HROB, ENSG00000249345, LMLN, ENSG00000263212, RPS27L, TMED3,
TRAF3IP2, ANGPTL4, GSKIP, ARHGEF11, CTPS2, TRIM59, SLC35G1, SIRT7, SDF4, MARS2, MSL1, TNRC6C, SNX33, BTK, AL031848.2, EPS8, RABL2A, AC211476.2, FAUP4, NUP107, MCAT, CYREN, PIGN, UBXN8, DHRS3,
ENSG00000249898, JUP, HK1, PHF2, ELP5, ANO10, MCEE, EPIC1, CAND1, ADTRP, AP2S1, MROH6, CAPG, SDC3, FAM47E, TFIP11-DT, AC010336.1, LIX1L, AGA, SERINC2, ICAM2, RPUSD4, HSPB1, ADGRE3, HEXA,
AAAS, RNASEK-C17orf49, SDCBP2-AS1, RNF10, CREB3L1, PDE3B, ENOSF1, ENSG00000260475, ZNF224, USP5, FBL, RPIA, IQCE, ZSCAN16, ENSG00000258168, ITM2C, PCNX3, TMEM169, RSPRY1, ZNF579, AKIRIN2, ZBTB4, TDRG1, PIN1-DT, TSPAN12,
TCIRG1, FBXO45, ENSG00000255198, THAP7, RBM7, TMEM50A, LINC00520, ENSG00000262304, TPM1, CDKN1C, SMYD3, AEBP2, LAP3, PSMD2, PRMT5-DT, TOMM34, EMC9, LRRC41, LYRM7, USP37, OSBPL6, MIR4665, UBE2S, CXorf38, FAM161B,
DYNC2LI1, BDNF-AS, ENSG00000252211, LSS, MKRN1, STX7, ENSG00000188002, STARD3NL, RIDA, FBXL17, LOC107986277, RPUSD3, UBE2I-AS1, ENSG00000230310, AC022201.2, BLTP2, EPS8L2, PCNT, CLEC16A, ELL3, CCHCR1, MCUR1, AC074044.1, ZNF107, PIK3CD-AS2,
DUSP6, PTDSS2, AC084018.2, NHLRC3, TESMIN, NIPA2, ZNF442, ENSG00000221990, WNT9A, PGD, ENSG00000255835, AP003068.1, CCNA2, GNA13, TAFAZZIN, SLC12A9, AL049796.1, PDCD10, TRIM34, ATP6AP1-DT, MTPN, ERCC6L2, STX18-AS1, YAP1, SSBP3,
ZC3HAV1, MAP3K7, MZT2A, UBXN6, ENSG00000231802, COA3, MIR223HG, JSRP1, TPM3P9, IFI30, ENSG00000277112, IGF2BP2, LZTFL1, ELFN1-AS1, KRTCAP2, LOC100507250, ERG28, AF213884.3, CNST, FAM222A, PIKFYVE, MYO9A, BHLHE40, SSR3, HLTF-AS1,
SLC39A11, SCAF8, SIN3A, KLHDC9, SCAND3-AS1, PRKAG2, EIF2B4, NKAPP1, GOLGA7, SNRNP200, CCDC40, SINHCAF, GID4, AC112220.2, CCDC66, KCTD20, TADA3, USP3-AS1, SS18L1, AC128709.1, DUS3L, BRD2, RDH10, RBM11, PAQR4,
CENPF, BRMS1, CEP290, STPG1, TRMT6, DNAJB11, CEP20, MIR4479, ZNF263, ENSG00000228350, SAYSD1, UQCR11, SRRM1, PPP1R14B-AS1, KRT23, MIR4733HG, TMEM170A, CA11, ANKS6, ZNF383, ARL13B, RB1CC1, TRADD, OSR2, IRF2,
IGHMBP2, ENSG00000235042, COX19, CDK5, AZIN2, FHL1P1, TXLNG, ENSG00000272931, DNAH7, YOD1, MAN1A2, CDK6-AS1, CFAP36, ARL2, TRIM27, AC034102.3, SPDYC, BAG4, NDUFA13, ENSG00000265313, TUT7, ADGRL1-AS1, MPV17, CREG1, ZNF675,
EPHX1, COA4, LSR, AL139424.1, AC008763.1, NSUN5P2, EME2, SNORD35B, HHEX, LYPD5, KHDC1-AS1, TMED2, PDE4DIPP6, PAFAH2, MIR4482, KCNIP2-AS1, SEC22A, DNAAF3, POLE3, ENGASE, IVD, MSRB1, GRSF1, CEP57, KRIT1,
PLD6, PPM1H, PSMC2, CCNB1, HEBP2, PPP1R16A, AL008635.1, ANKH, PREB, ZNF586, ACSF3, ENSG00000273345, LINC01134, GPSM3, PRKAR2B, GTF2H3, RNVU1-18, PLEKHH3, SOSTDC1, PRKAA1, MSANTD4, ZNF878, PHKA2, AC091564.6, EFHB,
ERCC6L2-AS1, DNAJC12, ABCD4, RIC1, TUBGCP6, SRP72, FYRD1, ENSG00000261761, PRPF31, NDUFB4, ZC3H7B, H3C12, ELAPOR2, TEN1, RB1-DT, ENSG00000235214, RHPN2, CIPC, R3HDM2, DEPP1, SAP18, RPS24, RRAGC, ENSG00000269859, RUMY1,
ENSG00000263063, ACTR3C, CEP55, WASF2, ATG16L1, AC087388.1, LARGE2, ZNF426-DT, ENSG00000254427, CTNNA1-AS1, ZNF329, TLCD3B, TPD52L1, LSM8, NIFK, BMS1P1, LRRC8B, TSPO, SNORD1C, BRD7, NUP42, C1orf56, XIAP, SDHB, AC021549.1,
ZNF765, NT5DC4, ENSG00000178882, MADD, AC005256.1, HIRIP3, LZTR1, NOCT, ACIN1, ENSG00000260729, SLC38A10, GSTM3, TRMT10C, AP3D1, JAG1, PC, CCDC134, LDB1, HMGN4, DNAAF8, ENSG00000244573, FASN, MIR4795, C11orf71, RALBP1,
HIP1, ONECUT2, AC243585.2, ENSG00000272617, PITPNC1, IQCK, MED23, ACOT9, AGO1, GIT1, AP001412.1, MYH9-DT, AKAP1-DT, TNFRSF10A-DT, AC005786.2, GMPR, TERF2, ALKBH2, GALNT4, LINC01482, ENSG00000258691, NEU1, NUP98, PLEKHA3, INO80B-WBP1,
DMGDH, MRPS18C, HDIP1, SPECC1-DT, GRB2, ERGIC2, LETMD1, SRCAP, Y_RNA, BANF1, TBC1D16, WARS1, C8orf58, SLC66A1, PCCB, CDC6, AKR1C1, ATP6V0E2, LINC01448, CFLAR-AS1, CFAP410, AKT1, UBE3B, CTBP1-DT, MEX3B,
MIS18BP1, SNORA14B, RBM23, ANKRD37, ARAP3, FLJ46284, AC011468.5, FKBP10, ENSG00000225173, NFKBIA, OSGEP, TPGS2, ENSG00000230910, NUCB1, LOC105372321, LUC7L3, OGFOD3, USP32, MIR4453HG, ASH2L, ZCCHC2, GPR85, NOTCH2, ADNP, ANGEL1,
MAP2K2, ANKRD42-DT, C1RL-AS1, UNKL, OXCT1, ADNP2, FIS1, ENSG00000239523, ENSG00000215464, RNF32-DT, SUMO3, OTUD6B-AS1, ZNF12, DDRGK1, RMND5B, TRIP13, PYROXD1, DENND4C, RPS23, AC026803.2, SF3B3, PAQR8, PLA2G4A, HNRNPK, KIAA1191,
GORAB, MIR4519, MBTD1, ZNF789, CFH, DCAF13, TTLL11, CHPF, SPICE1, ETV1, SLC9A6, GPAM, ENSG00000261202, MAGEF1, ENSG00000280571, KBTBD11-OT1, NAGK, TTLL3, ENSG00000215146, SWT1, SAE1, ENSG00000273269, DTNBP1, INTS15, PUS7,
TMEM138, EOLA2, IRAK1BP1, LOC105372705, RNA5SP155, FKBP4, LRRC75B, NAIF1, ASH1L, ENSG00000259316, TSPYL1, H3C10, MYBL1, CREB1, C1orf74, TRIM56, ATP6V0B, BTBD19, SLC46A1, MRPS30-DT, GTF2E2, TDRD3, ADAMTSL4, PPP6R1, OSBPL1A,
ZNF672, MLEC, ENSG00000224032, RMC1, C12orf60, DCP1B, GCC1, PACSIN1, MAPK1, AL355490.2, DARS1, ADCK1, GTF2IP4, ATL2, BTBD10, C17orf100, CFAP418, PRELID1, IKBKB, DCTN2, PCCA, AC005920.1, MIR548XHG, PSME3, RPS20,
M6PR, SLC39A4, NAMPT-AS1, MMADHC-DT, ANXA2R, NUMA1, ALKBH4, C5orf58, UGP2, THAP11, ZHX3, ENSG00000280778, GADD45GIP1, VPS4A, ENSG00000278773, ENSG00000231711, ENSG00000267179, MTIF2, COQ7-DT, S100A6, IL6ST-DT, RBFOX2, PPA1, LINC02482, FASTKD2,
RNASEH2C, SF3A3, TSTD2, POGLUT1, DOCK7-DT, AC090527.3, EEF1AKMT2, AC010595.1, FLJ38576, DNPEP, ANKFY1, NVL, AXDND1, TMEM106B, TBC1D10B, DCAF17, AP000769.2, SYNGR4, IVNS1ABP, ANXA6, AXIN1, TDG, ENSG00000276087, RAB5B, SMG6,
TP53INP1, LINC01465, GSK3B-DT, MTA2, CHCHD1, PSENEN, ENSG00000227543, ORC2, ZNF410, THOC6, ACTR10, ANO9, PPT1, EOLA1-DT, ABCA7, STXBP5, ACVR2B-AS1, ORMDL2, CDK13, GSTP1, PRSS23, HNRNPUL2-BSCL2, BSG, MAP4K4, TMEM47,
RPL28, RAD18, MIR4522, ELP1, TRIM69, CLDN23, NAGPA, RAB3GAP2, SDC2, EHD2, LINC01844, ZFYVE26, GPATCH2, MTFR1L, LOC124900449, NINJ2-AS1, IMMT, ACTN4, RNF14, SUCLG2-DT, AL691482.3, WDR4, ALDH16A1, FRAT2, CTDP1-DT,
STAG3L5P, SDHD, NHP2, FBXL13, WDR24, CWC22, ETV3, CCAR2, API5, KIFC1, SNHG19, ENSG00000258539, PDXP, ACADM, TTC12-DT, PRKCSH, GADD45B, GPX1, ENSG00000262583, MIR5093, MT-ND4, USP54, HOXA7, ELOF1, PRKN,
PLBD1, ZNF702P, NAV1, ZNF227, PCMTD2, KCTD2, HNRNPA0, BTNL12P, COX6C, PTPRB, ABCC5, SMPD4, BAZ1A, SAAL1, LNP1, PAM16, SAT1-DT, ARL6IP4, SF3A2, ENSG00000279840, RPS12, TEX38, HEATR1, LPXN, YDJC,
P4HA1, CPEB4, LGR4, TTC32, WFS1, RBPJ, CEP95, POLM, CCDC14, ERGIC3, USP39, ZCCHC8, ECHDC2, ENSG00000261431, LIMS1, ERGIC1, AC090360.1, LEPROT, KLF2, CPSF1, ADGRV1, AC231533.1, PIGX, HARS1, PPIL1,
AC104506.1, LIN54, METTL3, MINDY1, ENSG00000280161, HERC2P3, AARSD1, LOC105377134, GRAMD1B, MTSS2, ENSG00000248101, CUL3, ENSG00000256073, SNHG8, AL136131.3, ENSG00000274605, KLHDC8B, FSD1, SEC13, PPIL2, ENSG00000253720, TOMM20, HSPB9, CTH, NCKAP1,
TRPM7, PRKCI, ATOSB, NUB1, SMOC1, FCHO1, HTATSF1, ZNF816-ZNF321P, AC068473.5, STAT1, TMEM160, ENSG00000267228, CCDC12, TAX1BP3, COX16, CDC7, SUV39H2, UBE2C, ARL5A, TPR, AKT1S1, CNPY3, EXT1, AP001178.1, ERVK3-1,
KANSL1, PGAP2, STK3, LIG3, PMPCB, ZNF621, NEIL3, DPY19L1, CHD8, ARMC1, MAP4K3-DT, DMD, NUDT14, ENSG00000234393, LOC124904154, FNIP1, FBXL9P, HIGD2B, ENSG00000280331, LRRC61, MR1, PIGU, ZNF581, CCNC, LENG8,
EMP3, TRIM35, SALL2, FBXW2, WDR75, ZNF708, C19orf38, ENSG00000266202, DDX21, TJP2, PKIB, NT5DC2, STIM2, RCHY1, RPS19, ENSG00000224086, NEMP2, GSTA4, SS18L2, ENSG00000274760, ENSG00000256594, NELFE, ENSG00000178636, RMND1, ENSG00000272205,
INTS3, PLA2G4C, PRKAB1-AS1, CCNF, FERMT2, ALG13, ATG16L2, RPS14, PFDN6, PSMB9, FOXL2NB, ZKSCAN3, SLC22A23, SUSD3, ENSG00000279227, EMID1, RAB28, RSBN1L, SLC27A2, RCOR2, MT-TL1, TUBB2A, Z98752.4, VRK1, MLH3,
ENSG00000276805, MAN2B1, RNASEL, ENSG00000281348, MRTFB, H4C11, ZNF681, RGS5, ENSG00000214106, APOBEC3G, FBXO46, ENSG00000216775, STX1A, PCMTD1, ATPAF2, AC127002.2, PSMC6, SKIC2, AASDH, AC023347.1, MIDEAS, POGZ, REEP6, BRK1, AL358472.3,
CDT1, TNKS, LIPT2, AC011481.1, PSMD11, HYLS1, RPL37, FLJ30679, SKIL, CLN5, SH3GLB1, SHC4, PSD4, TMCC1-DT, ENSG00000256100, EMG1, ALKBH1, NOB1, AKAP13, GTF2F2, SHMT2, PDHX, SLC30A4, AL358473.1, ZFAND2A,
MICOS13, SNX18, SLMAP, RREB1, ANKZF1, KIF1B, WWTR1-AS1, CDC45, TUBGCP4, LINC03065, SLC38A5, ZNF430, ENSG00000260657, ENSG00000233797, PIP4K2A, OAZ2, CIRBP, AC025262.1, EGLN3, RAB35, AAR2, PNPT1, MKS1, CPSF6, DSTYK,
GOLPH3L, IQGAP1, HIC2, MORF4L2, SAR1B, TBCA, DUSP13B, UGDH-AS1, SDR39U1, HMGXB4, FKBP14, RBBP5, MSH6, CXXC1, COMMD2, RPL6, NECAP1, NTPCR, LOC124900430, ENSG00000256155, ARRDC4, NCOR2, ENSG00000256646, REXO5, ZNF180,
MIR4449, MARCHF2, VPS51, ENSG00000234476, ZNF25-DT, HSD11B1L, MIR1289-1, SLC25A33, TSPAN10, CCNB1IP1, METTL27, DCAKD, GSN-AS1, HAGH, SPOPL, ENSG00000235944, LAPTM4A, TARDBP, RSRC1, AL451085.1, ZFAND6, RXRB, PEX11B, ENSG00000246560, COPS7A,
CDR2, PPAT, WDR35, STUB1, SLC22A15, NOL3, NUP93-DT, SLC39A3, RNF157, NLRC5, ATP2A3, ARMH1, ING1, SCAND3, SMARCB1, C1orf159, HACD3, GPAT3, YME1L1, DUSP19, GPX4, ENSG00000260352, GTF3C3, ENSG00000268173, CTBP2,
ZNF444, DPCD, LYSMD2, OARD1, SMC1B, C9orf78, ANKRD13D, DGKQ, RABGGTB, MRPS18A, RPL23AP5, PDXDC1, KYNU, TSEN54, ARHGEF7, PA2G4, TMEM144, LEF1-AS1, SPRED2, KIN, ENSG00000215878, EIF2S1, C2orf68, GATD1, METTL5,
AC016257.1, AC245052.1, ARID5A, ZNF784, AIP, TMEM201, CBX1, XRN1, LARS2, EFCAB6, FKBP15, MARVELD1, KATNB1, WSB2, SELENOH, MIR6077, SUPT7L, ENSG00000261832, JRKL, KDM2B, AL139412.1, SNORD54, GLCCI1, TMEM117, TXN2,
ENSG00000238287, COPE, CDK5RAP2, NR4A3, MAP2K5-DT, MTTP, BANP, IFT46, RIMOC1, SNX25, OAZ3, CKLF-CMTM1, EPHB4, PARGP1, CCDC142, ENSG00000233529, AKR1A1, PEX39, CHORDC1, ZNF559-ZNF177, LGALS3BP, SSX1, AC087623.2, ENSG00000283189, PHC2,
TMTC3, TARBP2, ECHDC1, AC013394.1, ENSG00000229582, MRPL53, HOXA5, HECTD2, SNORD48, OXSM, ASAH1, PRNP, UBE2F-SCLY, H1-5, ENSG00000245910, XK, ZNF133, ENSG00000269646, CRELD2, ENSG00000236514, TGOLN2, ZSWIM8, AC005785.1, PKD1, ZNF496,
PDZD11, CATSPERG, PBK, CDKN1A, MNT, PPP1R13L, SLFN12, DUSP12, ZNF841, SLC25A15, ALCAM, SDAD1P1, QSOX2, ZDHHC21, CAMK1, FBXL8, TMEM223, TMEM135, TMEM268, ADAM22, IFITM1, ANP32A, ZNF764, CCNDBP1, PRELID3A,
ARVCF, ENSG00000271853, SCRN2, CYTH1, STRIP2, CEP135, CISD1, CSRNP1, PSMD13, GOLGA3, TTC21B, CDCA4, PARP10, PRKD3-DT, LOC124904522, MTF1, FIG4, PRPF3, HRAS, KLF6, DNAJB1, ENSG00000279913, DDHD1-DT, ETHE1, SNX24,
PTBP2, USP7, EMC1, SNX8, CYFIP1, ATPSCKMT, RAD51B, ISLR2, AC010487.3, COPB1, MPDU1-AS1, ENSG00000255513, ENSG00000259867, ZNF749, TMED7, PI4KA, ENSG00000272146, ZFYVE21, TSHZ1, NAA20, NMD3, MAGT1, MFSD8, NELFB, RPS3,
KAT2A, ZNF225, LOC105371757, SPACA5, RNF145, ADPRS, CHCHD2, STAG3, BISPR, ENSG00000276089, PLSCR3, GABRE, NAP1L4, ENSG00000145979, CMTR2, TSTD3, TARBP1, SLC12A9-AS1, SBDS, TMEM18, SH3GLB2, ATM, PDZD8, LRP1, UBR3,
DCAF4L2, SLC12A6, NAA38, HOMER2, ENSG00000237775, PPT2, HNRNPL, ELF1, PCYT1A, LSM5, ENSG00000276302, ATXN7L3, PROSER3, AL049780.2, ISG20L2, APEH, LRRC58, SERTAD1, MUC1, QTRT1, DCUN1D4, SMARCAL1, AC084125.1, PPM1L, MIEN1,
ENSG00000203804, ZC3H18, ENSG00000271849, SCARNA2, AFAP1-AS1, KCNH2, ENSG00000248740, MRPL43, ENSG00000268889, PWWP2A, ENSG00000261227, EPN1, ERCC4, GCH1, PFKFB3-AS1, FAM53A, DDX41, AIF1L, TBCCD1, RNH1, NDUFV1-DT, CDH24, ZBTB6, COQ6, ENSG00000226212,
TRIM14, KBTBD6-DT, ENSG00000271361, GTPBP3, SUGT1, ECH1, PDF, KGD4, ABCD3, C17orf58, MSI2, IQCB1, PDPR2P, FNTA, MRAP2, FOXK1, MEX3A, GEMIN8, SCAF4, CCNB3, SMYD2, RTN4, HNRNPH3, RAB21, PPP4C,
AC116036.2, ENSG00000279086, RECQL5, SMCR8, KATNIP, PDIA4, LRPPRC, HAUS5-DT, SEC1P, H3C4, TCFL5, RPLP2, CS, CBX7, ATAD2, WDR35-DT, BRWD1, H2BC5, GPATCH2L, ACY1, AC145285.6, MID1IP1, PHF6, AC021134.1, ABHD11,
UFL1, LINC01399, MXRA7, NT5DC3, FAM227A, NUDT1, HDHD5, HINT2, ACACB, ENSG00000280671, RANBP9, FANCL, AMMECR1L, CBL, DISP3, SOX2-OT, ENSG00000253394, SPAST, ENSG00000267059, PTPMT1, MCAM, ZNF700, INTS11, ZNF81, CDHR2,
NMT1, MRPS14, H2BC26, TMED8, TBL1XR1, FSTL3, PIK3CG, RPS29, NANOS1, DDX55, KANK2, FEM1A, BLVRA, AC005288.1, YKT6, NCOA7, RAD51, SIAE, KREMEN2, ACTG1, POLB, SLC36A1, PTP4A3, DDHD2, PAFAH1B2,
DCXR-DT, AC005759.1, HDHD3, CREB3, LARP4, MRM2, AGBL5-AS1, RPSA, ENSG00000245468, CPSF7, ZSCAN10, ANXA4, COQ9, VRK2, CENPI, PAN2, DDIT4, KLRG1, SNHG11, EIF3J, KHNYN, STX8, UPF3B, PRKCD, MAST4,
PDE7A, TOMM22, POMK, ENSG00000255921, TAF13, GSTZ1, B4GALT1, RN7SL1, TGFB1, HACL2, LOC124900291, LRP2BP, NOAZFP, CROCCP3, PPP1R3D, RNF8, DCTN5, SLC25A30, DBF4, TALDO1, EEF1A1P23, CD72, DPP8, PIPOX, MSMO1,
HES6, PPIB, MRPL4, CWC25, SLC66A3, YRDC, KIAA0586, TFE3, RNF220, DYNLL2, OSCAR, SPA17, SORD2P, PEPD, GFER, SLC25A43, EMC1-AS1, RNF135, PTPN2, CIMAP3, ENSG00000223546, PCLAF, DHRS1, RAB6B, KATNA1,
AC015802.4, ENSG00000279605, FEZ2, HOXB3, ZNF232, PITPNM2, NUDCD3, SIN3B, GGACT, ADAMTSL5, EPS15L1, TEN1-CDK3, JMJD8, RIMKLB, PARG, AC108488.1, IFT140, RIPK2, SFSWAP, ENSG00000278144, SGK1, ERC1, GYPA, RAB12, RRP9,
WARS2, AL157813.1, ADD2, RCBTB2, NDUFS1, NSMCE4A, AGO4, CATIP-AS1, LSM4, ZNF213-AS1, CCNY, IQSEC2, FOXO1, RPL5, SYCE2, TCOF1, TMEM94, ENSG00000279048, S100Z, SETD2, RUVBL2, PLCXD1, MFN1, ENSG00000259132, TAGAP-AS1,
MOSPD3, RASL11A, ENSG00000275121, GLA, LRIG2-DT, POMT2, DNAJB12, ENSG00000165121, FLII, UTP3, ARPC5L, RPRD1B, STC2, AC011815.1, E2F6, HBG1, MUL1, TLNRD1, FSBP, ENSG00000186448, GLTC1, PSMA1, GORAB-AS1, ATP2B4, MTA3,
TMEM185B, KLHL26, NBAS, HBEGF, ZNF394, ABTB2, LOC105369167, NCAPG, INTS4, MRGBP, SCYL2, TBXAS1, STRIP1, CT83, TRAPPC6A, PPCS, C4orf36, FAM229B, ARHGAP44, GALE, ZBTB3, SPC24, TMBIM4, ENSG00000245958, FYCO1,
ENSG00000214265, CALCOCO2, TUBGCP5, CCT6A, TGIF2-RAB5IF, MPDU1, RMI1, GLRX5, CRNKL1, HAVCR2, EYA3, ING3, EAF1, TXNDC11, LPCAT2, RDH13, DDR2, Z99774.1, RHBDD2, RIPK1, AL359878.1, TOM1L1, INTS6-AS1, ARHGEF10, TTC19,
LENG9, TIGD2, ADD3-AS1, MCRIP1, FANK1, ADIPOR2, VHL, HDAC2, MIR153-1, IQSEC3P3, SLC25A6, FOXO3, LINS1, HMBS, ZNF74, FKBP8, ENSG00000266929, KCTD3, ASRGL1, RAB6A, LINC01547, ZNF460-AS1, SLC35A4, AP2A1, ENSG00000255234,
ZNF514, RNU6-1, ENSG00000275674, RYR1, CDC42, TEX14, PKNOX1, MICU1, DUSP11, SAXO5, GAS2L3, SPRYD4, ZNF778, SYT3, JPH2, FAF1, TRAPPC4, C3orf18, MOB3A, CDK20, ENSG00000214646, SMS, TMEM38B, THG1L, UBXN2A,
TSEN34, CAP1, PARP9, SNORD58B, TPTEP1, FBXO38, TMED7-TICAM2, CFAP119, ANAPC4, PAK1IP1, CERS2, SRSF2, Z99943.1, TIPRL, VOPP1, EPB41L5, DNAJC16, AC074050.2, LMF1, MFHAS1, SAP130, TCTN3, SMAD5, HSD17B4, ENSG00000250159,
DHX36, ENSG00000116957, SLC26A2, HBP1, BMP5, OXSR1, PEDS1, IQUB, BASP1, SF1, DNMT3B, ENSG00000115239, SLC25A22, AVPI1, ORAI3, MRPL35, SERHL2, UBA52, WDR45, PITPNA, GRAMD4, GALNT2, AGTPBP1, ZC3H3, TM4SF1-AS1,
AC090826.2, RTL8A, ECI2, AC008406.3, NIBAN2, EML4, MAN2A1, SDHAF3, CTDSPL2, AC016027.1, GSTM2, BLM, SRSF8, SAP30L-AS1, BOP1, NUDT6, ENSG00000272645, ZNF490, RAB11FIP1, METTL2A, USP28, GPC2, EEF1B2, DCAF4, OSBP,
UHMK1, HABP4, LINC02506, AL035420.3, RBM27, REEP4, SMAD6, FAM204A, NCAPD2, VPS26B, PTGS1, ENSG00000232504, EPS15, HECA, FRG1-DT, DVL1, SMIM19, RAB5C, SURF6, TBPL1, CPLANE2, C3orf38, IRF9, GTF2A1, LGALS1,
FRG1CP, H4C5, RPL21, METRNL, FADS2, SLC25A16, GCC2, SC5D, EZR, ENSG00000237786, CCNJ, SCGB1A1, MAX, AP002433.1, ZNF592, ABLIM1, GK5, ZNF594, PRKAR2A-AS1, SSBP1, ZNF25, EXT2, CTB-30L5.1, RASA1, ENSG00000188185,
QARS1, CAPZA1, ENSG00000224647, LINC02985, SNRPB, NDUFA12, HSPE1-MOB4, LMF2, AC091271.1, MIR22HG, NUP155, NRBP1, ARID3B, STXBP1, AIG1, DLL4, NBPF15, CDK4, CDKN2C, IL18, JPX, ARHGAP11A, AGBL2, UQCRQ, ENSG00000239985,
TUFT1, AP004609.3, NEDD4L, MLXIPL, IFT70B, SLC28A2-AS1, POC5, MTMR2, PPP1CC, RPS21-DT, THOC3, RNU6-781P, RPAP1, ETS1, AIDA, PDGFA, NAGA, TPGS1, THAP9-AS1, LY6S-AS1, HOXB6, ENSG00000272657, SCAI, MAP3K8, TCTA,
SH3BP5, RBM14-RBM4, SQSTM1, ZNF664, COX11, APPBP2, H2AC12, IMMP2L, ENSG00000267676, ENSG00000283143, XPO4, PLOD2, EIPR1, KANK1, RFFL, BMS1P4, PSMA6, WDR76, SLC12A5-AS1, ENSG00000242162, ZNF317, MAN2C1, FOS, NFX1, ENSG00000226314,
DNAJC30, WHR1, TSNAXIP1, TFCP2, MRPL37, STMN1, MAFG, LEMD2, BNIP2, CHD2, ENSG00000229273, ATP6V1B2, CCSER2, NATD1, IKBKG, ZNF185, KMT2D, PRMT1, SORD, L2HGDH, RBM4, RHOA, CEPT1, ENSG00000246263, SERP1,
QTMAN, MXD4, ASXL1, CMTR1, BCAN-AS2, TM4SF19-AS1, ARPC2, RBX1, RNU7-1, ZNF19, ZNF35, CLCN3, ZNHIT2, NUCKS1, GSK3A, PMEPA1, EFCAB12, EFCAB11, ZNF879, NUP50, CEP170, XTBD1, NIFK-AS1, CYB5B, SUGT1P4-STRA6LP,
ZNF587, LSM14B, SPRY2, LINC00629, MAGI1, CDC23, DGKA, ITGA2B, ZNF688, FAXDC2, BMP2K, SELENOI, ENSG00000278050, ECI1, AREG, EPCIP-AS1, ANKRD16, CCDC32, LINC02210, WASHC5, IP6K1, STRN, CANT1, FPGT-TNNI3K, GIPR,
TMUB2, CRCP, BMS1P4-AGAP5, NOP16, ENSG00000282527, CLIP2, ENSG00000271918, RDH10-AS1, AC120024.1, PIK3CD, MAP3K3, SLC35H1, AC022154.1, EDEM3, EML2, ATP2A1-AS1, ENSG00000206120, RBM28, RP9P, PPIH, RBM42, SP110, CISD3, DUT-AS1, KEAP1,
MAP7D1, DEPDC7, PHACTR4, ZNF805, AC104123.1, RNF185, RAB4A-AS1, MIEF1, ZBTB14, TTYH3, SNX13, AL158152.2, COA6-AS1, OSCP1, WDFY3, ENSG00000268750, CAMKMT, ENSG00000228801, ATF7-NPFF, ZNF844, ENSG00000230658, SLC30A5, SLTM, AKR1D1, GATB,
LACTB2, AC233992.3, CCDC34, CYP4V2, ENSG00000248503, IL10RB, LOC105370921, CUL9, C16orf46, ANKRD13B, USP47, ACOX3, ZNFX1, PSME4, ZNF23, GEMIN2, AGO2, PSMB4, YBEY, AC027644.3, SMYD4, CENPQ, USP38-DT, TNRC18, ZNF782,
RINT1, MACROD1, PRPF38B, CCDC124, AC078846.1, TCTN2, PNPO, COQ8B, TZMP1, ATG9A, PIGC, LMO2, ERLIN2, GTPBP2, PROSER2, TNFRSF8, ZNF678, JTB-DT, ZNF569, TSC1, ZNF257, TMA16, TCEA2, ENSG00000273654, ANKRD13A,
CCDC51, CD320, SELENOT, CTTNBP2NL, RNVU1-3, OGA, MATK, PFKFB2, FAM66C, KNOP1, REV1, NT5M, SNX5, FUS, LARS1, MAK16, GSE1, ENSG00000272888, PLPP5, AL158835.2, NSL1, SIGLEC6, AKAP8L, ZNF620, TBC1D13,
THBS3-AS1, ENSG00000269307, RIBC1, HMGB3, PRKD2, PPP4R2, HAT1, GALNT6, ABCA15P, PPME1, KIF11, RPS17, VPS33B-DT, CHST15, BABAM2, COCH, TCF15, APOOL, ENSG00000249307, FAM220A, SFXN1, ENSG00000256950, PIGBOS1, MMP15, SRD5A3-AS1,
SNIP1, ATP6V0E2-AS1, TSC22D4, ENSG00000271099, SLC25A39, ZNF561, IRF1, FXR2, HACL1, EPM2A-DT, DOCK7, RNF215, ENSG00000223473, ENSG00000242814, MYH9, AC087289.2, HERPUD2-AS1, UXS1, DOK4, PPM1K, NOL9, AAMDC, KIAA1586, CRTAP, VPS25,
DEFB133, NSRP1, AC018653.3, DPH3, ZNF385D-AS1, MCM6, CCDC144NL, FNDC3B, MIR548AL, OST4, NR2F6, UBTF, SLC35E1, ENSG00000244036, CA13, SESN2, HAGHL, ANKRD18B, ATG10, MIER3, PITPNA-AS1, CCSAP, CITED2, NIPSNAP3A, TK2,
RNF141, IBTK, LETM2, ENSG00000269388, THYN1, ZDHHC9, DANT2, RTEL1-TNFRSF6B, FBXO4, ST3GAL4, MALAT1, RPL37A-DT, LDHA, KIAA0513, STK4, SRI, TMBIM6, ZNF367, ARMC5, AMOTL1, TOMM6, LINC00200, RPS6KA1, COX5B, SCAMP5,
CKLF, RPN1, SPCS1, ZBTB37, CPS1, LSG1, TESK2, NAXE, NUDT16-DT, PDIA6, XNDC1N, MTOR, ENSG00000271991, TIMM8B, WDFY3-AS2, STMP1, IPO11, KLF7, RPS8, C18orf32, DHRS7, YBX1, GLCE, MIR9-1HG, XRCC6,
ENSG00000215006, AL161729.1, ENSG00000255236, TMED1, WBP11, NFATC2IP, KDM3A, CCDC69, ATG4D, PMP22, PSMD14, ENSG00000278922, ENSG00000256742, IDE, SLC22A5, NDUFS7, RPGR, ZNF483, SDSL, LRRFIP2, HMGCS1, MCM2, NUP88, BCAS3, ZNF337-AS1,
KMT5B, TUBAL3, IPO13, TOP2B, TMEM45A, CLASP1, MTCL1, AC020765.2, NACC2, CCNG2, DCAF11, LINC01089, NMRK1, GALNS, VPS33B, ENSG00000283352, PRCC, GART, TMEM191A, INPP5K, PM20D2, AP001267.1, ENSG00000225055, CFAP263, CSNK2A1,
DNAJA3, ENSG00000273249, SNRPD3, RRP1, USP9X, ZC3HC1, RTEL1, SCAF11, C19orf73, ENSG00000224786, YTHDF3, CCP110, LZIC, ITGB1, DZANK1, TMEM131, WDCP, MRPL10, EXOC2, PDCD6, CFL1P1, TRIM23, BICDL1, WAPL, MTLN,
RARA, LRRC45, BUD13, C11orf96, ZNF416, SPRYD7, CRIPT, SLC33A1, ARMH4, POLR1A, LRRC28, CALR3, GTF2B, DFFA, CACTIN, C6orf47, AC010271.2, EPC1, AKAP17A, SVIP, SNX15, ZNF449, PRPF40B, COMMD3-BMI1, AC084018.1,
ZNF57, DAAM1, PDLIM5, CDCA7, ENSG00000258325, DUSP18, ENSG00000231856, HOXB2, HS6ST1, KLHL28, PACRGL, ENSG00000269921, SLC25A21, DEGS1, ANKLE2, B3GNT8, CCDC18, CYB561D2, ALDH1A2, TFRC, CEP162, ENSG00000245694, AL161669.3, INAFM1, ENSG00000262587,
MYLIP, LOC100287808, MFF, GULP1, COIL, KDM4B, LANCL3, ENSG00000245059, AC009126.1, ENSG00000258677, GIGYF2, DHX33, MCM3AP, HEATR5B, MAFTRR, IFRD2, MSN, LINC00680, PSMD9, YBX3, MRPL3, SLC35E3, TSPAN3, ALDH1L2, ZMYM4,
RAPGEF2, MICB, IMP4, ZNF451, POLR2G, FASTKD3, PTCH2, ENSG00000237978, ENSG00000266441, ERCC6L, ABCE1, GOLIM4, SRPRB, CORO1C, KLHL5, PI4K2B, EOGT, PLBD1-AS1, ENSG00000262302, MIR4674, STPG2, USP45, LRIG2, ENSG00000236200, C8orf33,
SLC16A13, TOP1, ENSG00000233203, MIR210HG, MIR31HG, SUN2, ZNF629, NASP, ARF5, EXOC7, ENSG00000271888, COA1, HCG27, CEP41, ARL1, FIRRM, ENSG00000259066, NEDD8-MDP1, USP1, PRIM2, CRK, MYL6B, DNAJC9, YWHAG, RPS6KB1,
TROAP, RTKN, KIF20B, SCAPER, TSR2, MZT1, PIERCE1, ORC4, AAK1, NUP37, RNF2, ENSG00000250600, ATP7B, HTD2, LINC00885, CORO2A, HDLBP, MINDY2-DT, PNO1, NFKBIL1, COLEC11, ZNF585A, KDSR-DT, DOCK9, ENTPD4
